# GO0004550 nucleoside diphosphate kinase activity

Organism: Homo sapiens
Source: miEAA, miRWalk GO mature

microRNAs (24):
- hsa-let-7a-5p
- hsa-let-7b-5p
- hsa-let-7c-5p
- hsa-let-7e-5p
- hsa-miR-1229-3p
- hsa-miR-124-3p
- hsa-miR-125a-5p
- hsa-miR-125b-5p
- hsa-miR-148b-3p
- hsa-miR-155-5p
- hsa-miR-193b-3p
- hsa-miR-197-3p
- hsa-miR-21-5p
- hsa-miR-221-3p
- hsa-miR-26b-5p
- hsa-miR-27a-3p
- hsa-miR-3176
- hsa-miR-324-5p
- hsa-miR-378a-3p
- hsa-miR-423-5p
- hsa-miR-450b-5p
- hsa-miR-484
- hsa-miR-769-3p
- hsa-miR-98-5p
